Hematopoietic cells, Thymus
Homo sapiens, singleCellBase

Papers: Single-Cell RNA Sequencing Resolves Spatiotemporal Development of Pre-thymic Lymphoid Progenitors and Thymus Organogenesis in Human Embryos
Tissue: Thymus

Markers, PMID 31604687 (2):
CD7, PTPRC
